Organism: Homo sapiens
Source: ChEA3 tissue library, lymphatic
Content: genes co-expressed with the factor in samples of this tissue

Co-expressed genes (300):
PHF23, DDX54, SART1, UTP14A, TSR3, CCDC137, ENTR1, DRAP1, SLX9, CTB-50L17.10, PTGES2, NOC2L, C1QBP, SPATC1L, TWNK, PDAP1, EIF2AK1, YKT6, SET, FTSJ3, SPINDOC, MAP2K2, PPM1G, SURF6, SSU72,
GLYR1, KPNB1, U2AF2, NMT1, IKBKGP1, RBM10, EXOSC2, RABL6, SUMO2P17, EIF5A, YBEY, SMARCD1, ZNF428, PRPF19, UBQLN4, DOHH, ZNF511, HNRNPM, ZC3H18, ERP29, EIF3G, FIZ1, CDK11B, TAF15, CEBPE,
LSM14B, VARS2, ZNF787, MYPOP, RAB35, DYNLL2, RUVBL1, UBE2G2, PPP1R14B, VARS1, CACTIN, MRPS25, GTPBP6, BOP1, SRSF9, CHMP7, EIF3B, BPNT1, LIPT2, NEIL2, KHSRP, WDR5, SSNA1, RRP1, COTL1,
RP11-434D2.9, ARMCX6, RAB11B, TMEM203, UBXN1, YBX1, FAM50A, RPL6, SCAF1, SENP3, SAP30BP, CD79B, NAGK, SMARCB1, PDCD2, PABPN1, ZNF768, TBL2, CCDC106, MEN1, C22orf46P, RELL2, RRP9, PRKCSH, TRIR,
GTF2E2, NOP9, IRAK1, TARS2, RNF40, DDX49, CTSZ, OXLD1, IMPDH2, PES1, TSC22D4, SPOUT1, VPS4A, NDUFAF8, ATP6V1E2, STK17A, PRKRIP1, LRRC47, B3GALT6, FCF1, ZMYND19, GTPBP4, HNRNPL, RPS10-NUDT3, BTBD2,
GTF2F1, SEPTIN9, NCLN, NELFB, TAF6L, STEEP1, NAT10, CCDC42, BUD23, TMUB1, SMKR1, NAB2, HDAC1, CCM2, PSMD3, ALYREF, PYCR2, CCT4, ADAMTS13, RBMX2, AHSA1, GADD45GIP1, DHX37, CD2BP2, CCT7,
BIN1, ANP32A, SF3A2, HNRNPAB, RPL12, ZBTB12, SMARCD2, GAR1, TMEM250, HRAS, C16orf86, DDX51, PRR7, KASH5, NPM1, AGMAT, PKN1, EIF3J, SOX12, FCER2, SNX29P2, PPP4C, TOP1MT, PFDN2, ARHGDIA,
BAP1, ATAD3A, STK11, TOP1, TIGD5, NPM3, AKT1S1, TNIP2, GNA12, LYSET, NCBP2, ELAVL1, HNRNPUL2, MRPS34, PPP1R7, NFKBIL1, SURF2, MED22, PI4K2A, BTK, RPL27, PARP10, TUSC2, EIF5B, UBE2Z,
RNF220, AKR1A1, ZNF804A, TRIM44, HNRNPA3, PUS1, SMG5, ST13P6, CBX3, TSSK6, XTBD1, THAP4, MRPL4, NCF1B, CCZ1, SRRT, TMEM183A, HPCAL1, VAV2, NCF1C, SLC25A6, PDCD7, ZFTRAF1, DAP3, PSME3IP1,
PPP1R18, SHLD2P3, GPATCH4, TGIF2, NSA2, CYBA, DRC5, SMG9, RPL29, PEX6, HGH1, TACC3, GSK3A, RPS17, RP11-259G18.1, PPAN, NSUN2, MRPL24, RUFY1, ZNF777, CSK, RPL22, AMH, TTLL12, GPATCH3,
POLRMT, RP11-876N24.1, CRCP, FAM3C2P, TMA16, TRIM74, ZMAT2, EIF4HP1, SLC10A3, PFDN6, SCRIB, LBH, HNRNPA1P67, MAGEF1, MPND, KHDRBS1, PHRF1, MBD3, DDX27, SAFB2, RP11-2C24.9, PARP1, PPP2R3B, DTX1, RETREG2,
WDR46, NAA10, RP11-318A15.7, TMEM151B, RANBP3, INO80B, MTIF2, LYAR, GNB1, B3GAT3, FABP5P3, PDCD11, USE1, ZGLP1, GNAI2, CFDP1, MYO1E, DUS1L, RPL38, TBC1D13, RINL, TTF1, BLOC1S4, CIAO1, HDGF

Transcription factor: REXO4 (RNA exonuclease 4)
